HP_UNSTEADY_GAIT
Homo sapiens, MSigDB 2026.2.Hs, Human Phenotype Ontology

Unsteady gait

Exact source: HP:0002317

Members (224):
AARS1, ACTL6B, ADSS1, AIFM1, ALDH4A1, ALMS1, AP2M1, AP3B2, AQP4, ASPNAT, ATP1A2, ATP1A3, ATP2B3, ATP6AP2, ATP6V1A, ATP7A, ATXN10, ATXN2, ATXN8, ATXN8OS, BCL11B, BSCL2, CABP4, CACNA1A, CACNA1B,
CACNA1G, CACNA2D1, CAMK2A, CAMTA1, CAPRIN1, CASK, CBS, CCDC88C, CDK19, CELF2, CEP104, CHD2, CHD3, CIZ1, CLCN4, CLN8, CLTC, CMPK2, CNKSR2, CRAT, CREBBP, CWF19L1, CYFIP2, CYP2U1, DAB1,
DAG1, DALRD3, DARS2, DCC, DDHD1, DEAF1, DEPDC5, DHDDS, DHPS, DHX16, DNM1, DOCK3, DPM3, EBF3, EEF1A2, EIF2B1, EIF2B2, EIF2B4, ELFN1, EP300, ERCC6, ERCC8, EXT2, FBXO28, FDXR,
FGD4, FGF12, FOXG1, FZR1, GABBR2, GABRA2, GABRA5, GABRB2, GABRG2, GAN, GARS1, GDAP1, GJB1, GLRX5, GPRC5B, GRIN2D, GTF3C3, HACE1, HCN1, HEPACAM, HERC2, HMBS, HPDL, HTT, JAM2,
JKAMP, KCNA2, KCNB1, KCNC2, KCNH5, KCNJ13, KCNQ5, KDM5B, KIF1A, KIF1C, KPNA3, LCA5, LRAT, LRRC7, MAPT, MAST1, MATR3, MCM3AP, MDGA2, MGAT2, MLC1, MME, MPV17, MPZ, MRE11,
MTFMT, MYORG, NAA60, NDRG1, NDUFA1, NECAP1, NEFL, NEXMIF, NF2, NTRK2, NUDT2, NUS1, OGDH, OPA1, OPA3, OTX2, PACS1, PACS2, PAK1, PARS2, PCNA, PDE10A, PDGFB, PDGFRB, PDHX,
PEX1, PEX10, PEX16, PEX2, PITRM1, PLA2G6, PMP22, PMPCA, PNPLA6, PNPO, POU4F1, PPP2R2B, PPP2R5D, PPP3CA, PRKRA, PRNP, PRPH2, QRICH1, RAB3A, REEP1, RNASEH1, RNF170, RNU2-2, RNU4-2, RPE65,
RRP12, RUBCN, RUSC2, SACS, SAMD9L, SCARB2, SCN1A, SCN3A, SCN8A, SDHA, SGCA, SHANK3, SLC13A5, SLC1A2, SLC20A2, SLC2A1, SLC38A3, SLC6A1, SLITRK2, SMS, SNUPN, SPATA7, SPTAN1, SPTBN2, STAG2,
STUB1, SUCLG1, SYNGAP1, SYNJ1, SYT14, SZT2, TPI1, TPP1, TRAK1, TRPC3, UBA5, UFSP2, UGGT1, VAC14, VPS13D, VPS41, VWA3B, WARS1, WLS, XPR1, XRCC1, XYLT2, YWHAG, ZSWIM6
